# apoptotic cell clearance

Organism: Homo sapiens
Source: Harmonizome dataset GO Biological Process Annotations 2023
Set type: biological process
Association: gene-biological process associations from curated gene annotations
Measurement: association by literature curation

The recognition and removal of an apoptotic cell by a neighboring cell or by a phagocyte. (Gene Ontology, GO_0043277)

Genes (29):
ADGRB1 ALOX15 ANXA1 FCN1 FCN2 FCN3 GAS6 HMGB1 ITGAV ITGB3 LRP1 MEGF10 NR1H3 RAC1 RAC3 RARA SCARB1 TGM2 THBS1 TIMD4 TREM2 TYRO3 TYROBP XKR4 XKR5
XKR6 XKR7 XKR8 XKR9

Link: http://amigo.geneontology.org/amigo/term/GO_0043277
